# labial disc primordium

Organism: Drosophila melanogaster
Source: Alliance of Genome Resources curated wild-type expression

Primordium that will form the labial disc.

Genes expressed here (2):
- NetB (Netrin-B): (embryonic stage 14, immunohistochemistry) PMID:8780646
- Dll (Distal-less): (extended germ band stage, protein expression) PMID:1358457

Identifier: FBbt:00001650
Parent terms: is a imaginal disc primordium; part of embryonic labial segment; part of late extended germ band embryo
